# ARID1B

Organism: Homo sapiens
Source: miEAA, miRTarBase mature

microRNAs (26):
- hsa-let-7a-3p
- hsa-let-7b-3p
- hsa-let-7f-1-3p
- hsa-let-7f-2-3p
- hsa-miR-1185-1-3p
- hsa-miR-1185-2-3p
- hsa-miR-138-2-3p
- hsa-miR-144-3p
- hsa-miR-25-3p
- hsa-miR-302c-5p
- hsa-miR-3143
- hsa-miR-32-5p
- hsa-miR-324-5p
- hsa-miR-363-3p
- hsa-miR-367-3p
- hsa-miR-4789-5p
- hsa-miR-543
- hsa-miR-552-5p
- hsa-miR-5692a
- hsa-miR-578
- hsa-miR-602
- hsa-miR-643
- hsa-miR-656-3p
- hsa-miR-92a-3p
- hsa-miR-92b-3p
- hsa-miR-98-3p
